Organism: Homo sapiens
Source: DGIdb

Targets (5):
- ATAD5 (ATPase family AAA domain containing 5): DTC
- IDH1 (isocitrate dehydrogenase (NADP(+)) 1): DTC
- KCNH2 (potassium voltage-gated channel subfamily H member 2): DTC
- MAPK1 (mitogen-activated protein kinase 1): DTC
- TSHR (thyroid stimulating hormone receptor): DTC

Compound: TCMDC-123781
